Organism: Homo sapiens
Source: miEAA, miRPathDB GO Biological process mature

microRNAs (4):
- hsa-miR-148a-3p
- hsa-miR-125a-5p
- hsa-miR-29b-3p
- hsa-miR-223-3p

microRNA set: T-helper cell lineage commitment
